# GM12878 (part 2 of 2)

Organism: Homo sapiens
Source: Harmonizome dataset Roadmap Epigenomics Cell and Tissue Gene Expression Profiles
Set type: cell type or tissue
Association: gene-cell type or tissue associations by differential expression of gene across cell types and tissues
Measurement: gene expression by RNA-seq

INTERNATIONAL HAPMAP PROJECT - CEPH (PLATE I) [UTAH RESIDENTS WITH ANCESTRY FROM NORTHERN AND WESTERN EUROPE] CYTOCHROME P450, SUBFAMILY IIC, POLYPEPTIDE 19; CYP2C19 CEPH/UTAH PEDIGREE 1463 (Cell Line Ontology, CLO_0022851)

High expression, continued:
FAABTP ZNF233 CCNB1IP1 TSGA10 FBXL4 CARNMT1 EXOC5 LAMTOR3 IER5 TBX15 RABGGTB TXLNG CEP290 VPS33B DGKH NABP2 DHODH ATG3 RWDD3 ARHGAP30 METTL6 KARS1 PRKCH GABPA DKC1
DMTF1 SCO1 C4orf36 RNMT ARV1 INTS4 CD47 TMEM217

Low expression (1608):
SORBS3, SERPINB6, DAGLA, BEX3, CTSL, RUSC2, ANKMY2, OBSL1, COL6A1, CDRT4, CDK20, MYADM, ZNF629, ACVR1, GRB10, PRKACB, FOXP1, IMPACT, LRATD2, WDFY3, ARMCX1, NDFIP1, PXN, LPP, MAP4K3,
MAST4, RAVER2, ZNF879, RNF130, RAPH1, SPEG, TSC22D1, ASB13, MTSS2, ACVR1B, NECTIN2, LDOC1, FGD4, LRP11, PLEKHA5, TTC7B, TXNRD3, RTL8A, LAMA5, SH3BP4, STK39, CRIP2, STXBP1, PC, MIMS2,
RAB11FIP5, BAIAP2, ZNF358, SPNS1, SLC22A17, ZNF558, GAS2L1, NPDC1, FAM131A, OSMR, NYNRIN, ARSD, PARD3B, FKBP9, ARL4A, ZCCHC14, TMEM86A, LPCAT2, ASAP3, GABARAPL1, NCKAP1, AGAP1, CTBP2, SETD7, ETNK2,
PINK1, RTL8B, MXRA7, GALNT11, EHD2, RHBDD2, IL17RC, FTH1, SELENON, PIGT, BCL6, EPHB4, NQO2, PLD3, NPTXR, ANKRD50, EPHX1, LAMB2, GPAA1, ITM2B, RCAN3, PSKH1, RTL8C, IMPA2, TUFT1,
CEP170B, MRAS, PVR, NUCB1, TTC28, IGF2BP2, HGS, GLUL, ABCA1, PDGFC, PLEKHH2, NHERF2, AIFM3, GP1BB, TUSC1, MPP3, TDRP, SPIRE1, CTSD, TECR, GPS2, CTDSPL, COL27A1, NAXE, ZFP37,
CDIPT, GALNS, GPS1, BZW2, BAHCC1, VAT1, ITGA6, ADGRG6, ACSS2, RABAC1, KIF13A, NELFB, SLC7A8, ZFYVE9, PLXND1, DISP2, PYGL, IQSEC2, LAPTM4B, GAA, CLCN7, CCDC112, TFE3, TMEM184B, CC2D2A,
SSH3, FAM219A, GIPC1, WASF3, MANSC1, ADCY9, TEAD3, DECR2, ARHGEF40, PRAF2, NIT1, EDA, LMF2, LAMB1, NLGN2, SIGMAR1, PHLDB1, PDGFB, MYORG, PIGQ, SEMA6C, ARMCX4, CCDC120, FURIN, PNKP,
SCARB2, SHARPIN, RAP1GAP2, CADM4, PRPF19, C1orf122, EMD, NELFE, SLC48A1, TMEM115, AP2A1, MAP1LC3B, VAC14, SLC39A13, CIZ1, CLN3, TEAD2, IFITM3, EMP1, HYI, SDF4, SH3D19, GLI3, MMP2, CAMK1,
INF2, LTBR, GPSM1, CENPB, PRKCZ, SAMD4B, GNPDA1, CERS2, PQBP1, DVL1, ZYX, TMEM150A, NUDC, JMJD8, DNAAF11, ZER1, MMP15, STUB1, AMOTL1, NFIA, EPN1, ACE, NIBAN2, TMEM179B, RHBDF1,
HOOK2, LMF1, ARHGEF10, NEIL1, MLXIP, CLU, AGPAT1, NME4, SNX9, ATP2B4, CDC42EP2, PNPLA2, ZC3H18, RGS12, BICC1, PXDC1, TAF6, SEMA6B, CTNS, INTS1, JAM3, SF3A2, RHOU, FAM47E, SPIRE2,
GAS6, TSC2, OTUD1, SEC16A, LGR4, PLEC, MAMDC2, SLC16A2, SNPH, PLSCR3, REEP6, KLF3, IRF2BP1, ATN1, ARL4D, MAP1B, WWC2, SPSB2, ULK1, MCOLN1, NACAD, ACP2, TSPAN6, PLAT, RIPOR1,
ATG9A, OPN3, FNIP2, GPC1, BCL9L, TCF7L2, HSBP1L1, RBMS2, TNS2, METRNL, BTBD2, FAM234A, TANC2, SKI, TAX1BP3, FNBP1L, HNMT, RUNDC3A, RBM10, YIPF3, LAMTOR1, FEM1A, CSNK2B, PAPSS2, CYGB,
RECK, ARFGAP1, GNB2, KLF11, PROSER2, B3GALT6, PEX10, FGFRL1, AKAP12, ZNF595, SYVN1, COL18A1, APLP2, PPIL6, WDR83OS, CNOT12, AP3B2, RAD23A, MORC2, TBC1D16, UBALD1, MED13L, PTOV1, S100A10, SPG7,
KDELR1, THRA, TSPAN3, OAT, VPS4A, COASY, MRFAP1, GLMP, ZNF592, MOSPD3, MAP2, DENND2A, POMGNT2, CRAT, NFIL3, NXF1, HDAC7, MBTPS1, SRCAP, OSBPL5, NHSL3, ABCG2, TP53I13, SPTBN2, H1-10,
SHROOM4, DEXI, MBOAT7, TTLL7, LRFN3, MET, SLC25A27, ITGA2, RNF10, ERBB3, SLC38A7, KCNIP3, TGIF1, AXL, NDUFB10, FAM89B, PPDPF, HSF1, PEPD, PRKCSH, PCDH1, BMP6, ZNF777, DUSP6, NBL1,
ZFTRAF1, RHOB, DVL2, SETD1A, CYP2R1, ARAP3, PCSK6, STRN4, SCAP, BAG6, ZNF205, ATP6V0C, IP6K1, TAF1C, NUDT11, FHL1, TMEM129, ZDHHC7, TRIM2, P4HB, PRCC, PPP1R12C, MTCL1, BCL11A, CLCN2,
LRP1, SLC35C1, NCLN, PUF60, NRBP2, SNX24, DYNC1H1, MAPT, FOXO3, FN3K, BRD4, JUND, ZNRD2, LOX, BSCL2, SLC25A11, ACOX2, WWP2, DIXDC1, MAZ, AKAP7, COL8A2, RAB31, SF3B4, CES4A,
ABL1, SLC27A4, HIP1R, WIZ, RASSF8, PTPN21, SMARCD3, GJA1, WBP2, LRRC8A, DNM2, HSPG2, ITGB1, RFNG, PRRC2B, KRTCAP2, SLC52A2, SREBF1, SHISA4, IGFBP7, ATG2A, RIPOR3, ATP6AP1, CRYBG3, ARHGEF16,
PLBD1, MLLT1, NTN4, ZNF598, PTTG1IP, MAP1A, ZBTB45, FHL3, AKT1S1, DCLK2, DEF8, SCAF1, TIMP2, UACA, MGAT4B, ZC3H3, RBM15B, P3H3, SNX21, YIPF2, BAG3, USP2, RAB32, CST3, ARHGAP32,
JAZF1, PLCB4, JUN, REXO2, TRPS1, RPUSD1, TMEM220, SMG5, MARK2, ENAH, DNAAF9, UNC5B, MGMT, RTL6, GGT7, RTN4RL2, MACROH2A2, RAB34, SNX18, RBPMS, FOS, NDUFS8, RIMKLB, CLDN11, RGL2,
CKAP4, CEP126, MRC2, H1-0, ANKRD11, EVA1B, PCBP4, PCIF1, CLPTM1, HAGH, PBX1, PTGR1, HAPLN2, ARHGAP1, ZNF784, RAB11B, CPE, FAM171A1, CPSF1, SLC35F6, ZNF703, SLC4A2, OPHN1, GNB4, MTSS1,
SRM, SEPTIN5, TMEM259, NUBP2, HAS2, PTPN23, NAGPA, TLE2, TNFRSF1A, FZD9, ANKS1A, RALGPS2, ZNF415, CACHD1, POR, INO80B, GPX3, KLF16, MICALL2, LGALS3BP, FKRP, ZNHIT2, STK32C, SGTA, SPATA6,
EIF3F, ASB6, RAB4A, CACNA2D2, ADGRG1, SEMA3C, YBX2, MFGE8, EIF2B4, SPSB3, SCRIB, ZSWIM7, NSFL1C, NPRL3, LRRC47, PSMF1, UPF1, ADAM15, MFSD12, AIF1L, PRRC2A, SNTA1, PHLPP1, CCDC40, CMTM4,
SRRT, NECTIN3, CCDC122, VPS9D1, BOC, PRKACA, LINC02693, MAGI3, MAP1LC3A, CASKIN2, NDN, SEZ6L2, NOC4L, QDPR, SSU72, POLG, SETD1B, SELENOW, SKIC2, PLA2G4A, MPV17L, TMED1, SYDE2, CPTP, PAK4,
TBL3, DNAJB12, RING1, FASTK, SLC9A1, ROBO3, HDAC11, PHF1, RGS2, TRNP1, TMEM94, KCNE1, PGAP6, MED25, ARHGDIA, SP2, SLC26A11, CAPN5, RPTOR, DGCR2, GOLGA2, TUB, LAMP1, POLR2L, SGF29,
NRIP3, FAM50A, AGTRAP, TECPR2, SCAMP4, RPAP1, MPRIP, FAM3A, RAB13, LAMC3, CDK2AP2, FTL, TLE1, NCAM1, ACO2, BEND7, CRTC1, KIF26A, PACS2, MBD3, RGL3, TIGD5, S100A11, PIP5K1C, RAI14,
ECHDC3, SORT1, DRC4, AP3D1, PCYOX1, PARVA, SBK1, ASIC3, PSENEN, ADAMTS4, NOTCH3, SLC2A4RG, BMERB1, UBE4B, CORO1B, WIPF2, APBB1, SGK1, ANK3, RABL6, EGLN2, RHOBTB1, SOX13, SMOX, ZFP28,
DYNC1LI2, MAPK8IP1, GBA1, SCARF2, MEGF8, DAG1, NPIPP1, DKK3, SERPINE2, REX1BD, FBXW5, CIC, RILPL1, ZNF513, DGCR6L, MEPCE, BRD3, DAXX, RNASEK, IRS2, WASL, PMP22, MINK1, KIFC3, PACSIN3,
DEDD, UBN1, MAGED4, MACROD1, CREBBP, EPHB3, MAPK7, RASL11B, RBM42, SF3A1, MAGI2, CLSTN1, TMEM161A, RUSF1, SLC35D2, GRTP1, PPP1R14A, CTSA, STK25, BRI3, MNT, CITED2, BEX4, ZNF354C, SMAD1,
FTCD, NOTCH2, SART1, TUBB2A, MINDY1, ZSCAN18, SLC25A39, LTBP4, SCAND1, ZFAND3, REXO1, ACD, CDC42EP1, CLUH, ZNF219, FCGRT, GIT1, ZNF579, R3HDM4, SCN9A, PSMC4, BRPF3, AHDC1, SDK1, ISYNA1,
PCNX3, ATP2A2, CDK9, EMC4, EGFL7, DVL3, AP2A2, SLC38A10, MED16, OGDH, CC2D1A, SHISA5, MYO18A, LDHD, LRP4, LIAT1, ZNF532, CPNE2, HDX, PIAS4, SYDE1, TMEM221, TMUB1, TP53I11, VAMP3,
LOXL2, DCTN1, SBNO2, RIN1, GLIPR2, IER2, ANPEP, CSNK1D, PAXX, DSTN, NAA10, AFAP1, TRPM4, POLR2E, NAA60, PEX14, PGLS, ZDHHC8, NOSIP, MIDN, CNP, ACTN4, ATP13A2, GOLM1, ATG4D,
CTF1, GATAD2A, EEPD1, IGF1R, EMC10, MAGED2, ANKRD9, ZNF414, RAB40C, MAVS, RRAS, ALG12, USP53, ZNF628, AK1, ARVCF, SF3B2, PNPLA6, SERPINF1, TPM2, RTL5, OSBPL2, TMEM109, ATP5F1D, SULT1A1,
CCS, COMMD7, EIF4E3, P3H4, ZNF213, MAPRE3, DYRK1B, ZC3H7B, ATXN2L, PPP1R16A, PLBD2, KLHDC8B, RTN1, CHERP, PDLIM2, CUX1, PHYH, ARHGAP35, E4F1, MAP1S, ENTREP3, FKBP1B, DPP9, TSKU, CAVIN1,
NDUFA11, ADAMTS1, NCS1, CTSB, SLC33A2, SUPT5H, GPX7, OLFML3, DNAH10OS, MPDZ, NUMBL, MXD4, EIF3G, PRR12, CEMIP, PYGB, THBS1, ARHGAP39, SLC12A7, MBD6, ZDHHC1, MIB2, MARVELD1, ZFPL1, SLC6A8,
APOE, PITPNM2, B3GNT8, ANKEF1, CRACD, ABHD17A, ZNF135, CUTA, CDKN1C, CENPT, NKIRAS2, RAB11FIP3, LTBP1, TADA3, MOGS, LZTR1, HM13, CAPN2, TAF10, GNA11, TMEM223, S100A16, PRKD1, RHBDD3, GPATCH3,
TRIOBP, FLNA, CEP15, SRRM3, RAVER1, EEF1A2, TRIM47, SMIM3, DDA1, PER3, DNAJC6, SLC49A4, CHMP1A, C1orf56, MAPK3, SELENBP1, MCRIP1, BMP1, FES, HCFC1, MAP2K7, DNAJC11, DIP2C, FAM222B, MMP11,
ZNF787, B3GAT3, FASN, MAP3K10, RCN3, RNF126, PXYLP1, ARMCX2, WDTC1, CCDC92, TUBGCP2, GNAL, MAN2C1, WBP11, CRTAP, TLCD2, DLGAP4, EEIG1, GTF3C1, TCF25, TELO2, RASD1, CFAP157, UNC13B, RBMS1,
CSRNP2, TESK1, ARAF, FBRSL1, DOCK1, MCC, MSRB3, FUT5, SCN1B, CSNK1E, SIPA1L2, TAOK2, LZTS2, SVIL, PLOD3, CNOT3, NDUFAF3, PDZD4, LLGL1, ZFP41, PTPRJ, SEBOX, CPLX1, CDR2L, TOX,
DBNDD2, TSSC4, HSPBP1, CCDC116, ISM1, CMIP, MARK4, GAB2, INTS5, PDAP1, C11orf68, CCDC97, PMF1, PRPF31, AMFR, DMPK, ANO8, USP11, CGREF1, C8orf82, SRRM2, TIMP3, IFT140, OBSCN, GABARAP,
MMP17, ZNF319, NINL, SMARCA4, TSR3, CHADL, SMARCA1, ID1, VARS1, PLEKHG3, CD81, SMPD4, MRTFA, VPS28, GRINA, SEPTIN4, IFT172, TBC1D13, PUSL1, PRDX2, ADD1, C1QTNF1, BCAP31, NCOR2, NUMA1,
JAG2, MAF1, ZNF362, LFNG, ERRFI1, NFASC, PLXNA2, PODNL1, NR1D1, SF1, CACTIN, DMWD, PIK3R2, SH3BGRL2, B4GALT7, AHNAK2, BEAN1, MAP7D1, RNF40, ZNHIT1, ADPRHL1, NCK2, PSAP, R3HDM2, TBC1D17,
HACL2, GARIN5A, GPRASP2, EFNB1, SH3BGRL3, GSN, BRAT1, MAP4, ARID1A, TCEAL4, CYB5R3, TMEM44, TRIM54, GPR137, NDOR1, SMAGP, EDC4, G6PD, SATB1, WNT3, ARSA, SYTL4, BCORL1, ACAP3, HCFC1R1,
B3GLCT, OLFML2A, VMO1, OBSCN-AS1, PHETA1, GSK3A, DHX30, TRIM8, AEBP1, PMEPA1, VEGFB, PKD1, RFX1, S100A6, MGRN1, SLC25A1, ABHD11, FZD4, SAT2, PLEKHM2, LRP3, PPL, OCRL, CCDC124, LACC1,
VTN, GDE1, ADGRL1, AGO4, ACSL6, CCDC149, KIAA0513, AJM1, THAP4, TCEAL9, CDC42BPA, SLC43A2, DAPK3, CILP2, NECAB3, STARD8, BAHD1, LIMCH1, CTDNEP1, ANTXR1, MEGF6, FZR1, MTCH1, MAGED1, PCBP1,
ANTKMT, MAP2K2, TMEM250, MZF1, HS6ST1, GOLGA3, TMEM219, SLC38A12, COL4A2, AVPI1, MED15, EVI5L, PEDS1, CAPN1, ADGRA2, TMEM200B, ANGPTL2, CSDC2, MAPK8IP2, TBC1D10B, ALDH7A1, SASH1, ZC3H4, CDIP1, ZBTB7A,
MEIS3, ATG4B, POLRMT, B4GALNT3, EMP2, PLCE1, CDC34, CNN3, PHC2, ALDH2, CTNNBIP1, SH3PXD2B, CTIF, OCEL1, CBY1, MPHOSPH6, NCDN, SNX30, ZCCHC24, G6PC3, PCBP2, RHOT2, CROCC, ABCG4, CTNNA1,
MFHAS1, TNRC18, STOM, POM121, SPINT2, POLR2A, ZNF467, BACE1, PDZD7, SLC66A1, GNAS, MACF1, PPARD, ELAPOR2, MARCHF2, DENND5B, NOC2L, IFTAP, PPM1L, IFRD2, PHACTR4, SLC12A4, TRAPPC5, TTC8, STK11,
SIN3B, PRSS23, DUSP1, PNMA1, SLC4A3, TGFBI, TSPAN14, TMEM98, OXLD1, HSPA1A, WDR45, DAB2IP, AP2M1, AKAP8L, PHLDA2, C1orf198, SNAPC2, DMAC2, CHID1, PPT2, CTBP1-DT, BAIAP3, TMUB2, CCDC88A, ATXN7L3,
TPGS1, TSEN34, SH3GL1, SBF2, HNRNPUL1, ZNF470, FCHO2, VDAC2, CRIM1, CHPF, SHB, PITRM1, CYTH2, RNF11, CAPN15, ALPK3, COPS6, KCTD12, SLC75A1, TPM1, PYGO2, APBA2, ABCA2, GTPBP6, SHC1,
ANKRD52, ERF, GET4, ZMIZ1, NME3, LRPAP1, CAND2, SPATA2L, PGM2L1, MAF, ABCD1, FKBP8, TYRO3, ACACB, BICD2, FRMD5, ASPSCR1, CYB561, FLYWCH2, FAM193A, ATXN7L1, PRNP, SQSTM1, PPP1R35, TMEM181,
AAMDC, CD99, INTS11, HTRA1, NFIB, PELI2, CELSR2, RBM14, WDR13, ZNF69, ADAMTS7, ZBTB22, HERC2, SBF1, SSBP3, PHF2, DDAH2, KRT18, S1PR3, C17orf107, SGSH, RRBP1, PHKA1, TJAP1, MAP1LC3B2,
RNF182, MICALL1, NEURL1B, EPN2, CXCL3, TOB2, FOSL2, EPB41L3, NDUFB11, SLX1A, KIF17, SUPT6H, TEPSIN, ACTN1, ZNF665, PTDSS2, WASF2, UBE2J2, ARNT2, MYPOP, FAAP100, TOB1, NEURL4, SRD5A3, RUSC1,
DAP, BCL7A, ASAP2, CHPF2, TRAPPC14, DUS1L, HSPA1B, DUOX2, NGRN, PDE5A, TMEM121, TKT, HMG20B, NAGLU, ERBB2, IRAK1, HDAC6, FBLIM1, FHIP2B, PLCD3, NOMO1, SLC25A22, ELOVL4, DHX38, SMPD1,
AXIN1, MMP14, F2RL1, PRKN, ETS2, LCAT, EMC1, HSPB1, TMEM240, SAMD4A, MED29, HEXD, BAP1, SCYL1, CD151, STRADB, PGAP4, STK32B, NDUFV3, KRCC1, RBFOX2, ACO1, MN1, BCAR1, TVP23C-CDRT4,
FKBP2, KLHL21, FIZ1, MEGF9, ZNF444, WDR24, LARP1, RAB15, ZC4H2, DRC8, VPS35L, PAPPA, FZD1, SLC10A3, PTMS, DCHS1, OGFRL1, CD63, TNS3, SLC2A10, GATA2, PSD3, PXDN, DNAJA4, ZNF503,
LTBP3, TIMM29, FBXO2, SDC3, EXOC7, IRS1, SPSB1, PEX39, UBXN1, HAP1, CUEDC1, RTN4, EEF2, PGRMC2, FOXJ2, MAML1, WLS, KATNB1, NXN, TMEM141, GRN, ABCB8, SLC22A23, GIGYF1, CD14,
ZNF239, RNF44, CEBPB, SGSM1, PTPRK, MIER2, SLC16A5, EPHA2, APP, TGFB1I1, SRPK3, HSPA5, PCSK5, CCDC9, UBE2O, CTXN1, EP400, CXADR, SSR4, AAMP, FBLN2, UCKL1, ZFPM1, ALS2CL, POMZP3,
FAAP20, PELI3, ZNF469, ZBTB42, CCDC80, CSNK1G2, GARRE1, EP300, WBP1, FARSA, PLXNA4, CASTOR1, B3GNT1, TUFM, IFT27, DNM1, MYH9, B4GALT3, CREB3, PSMD3, LIN37, ORMDL2, PRXL2B, MME, PIAS3,
CLASRP, S100A13, PLCB3, YPEL3, TMEM127, SURF2, KRABD1, MYOF, GNPTG, CARD10, NISCH, IQCN, ROGDI, CLTCL1, CAVIN3, MYO10, CHMP6, IDH3G, ABHD12, ATP13A1, STAB1, MCRS1, FGFR4, OTUD5, LRRC75B,
SURF6, IPO13, PDGFD, SLX1B, TOR2A, TNS1, NOTCH1, TM4SF1, KLC2, AKT3, ADAMTSL1, HIP1, CYP2U1, PTK2, MAGED4B, ATP6V1H, ZNF580, BROX, AMDHD2, GLG1, NAV1, BRD1, TRPT1, IGSF22, FNDC3B,
TNFRSF21, HSD11B1L, DENND2B, PDIA3, C19orf25, RNF31, DPM3, SYNM, PLOD2, EGR1, MYO1B, PML, ABCC10, PLPP1, STX3, LAYN, GAREM1, RNPEPL1, PIP4K2B, ALKBH7, RNF220, ZSWIM8, SAFB2, POLR2I, GLB1L2,
FSTL1, TTC19, DLG4, LARS1, GFAP, NAAA, SEMA3F, INTU, RNF123, VIM, NR2F6, PER1, BBLN, SNX33, BTBD6, ZNF71, RGMB, TNFRSF12A, FOXP4, PCDHB4, UBE2M, MYDGF, H2AJ, GPR176, LATS2,
SNAPC4, DUSP23, NEO1, ARRDC4, FBF1, PRR14, PTPRU, TBXA2R, KANSL3, IRAG1, INAFM1, RNH1, CLBA1, SERPINB1, MEN1, PDE2A, PPM1F, YJU2B, TMEM144, PROSER3, ADAT3, STARD3, THBS3, AMIGO2, TGFB2,
TACC2, YAP1, ACTG1, TMEM65, BCKDK, PPP1R26, ZSWIM9, NPEPL1
